mitochondrial S-adenosyl-L-methionine transmembrane transport
Schizosaccharomyces pombe, Gene Ontology annotations

The process in which S-adenosyl-L-methionine is transported across a mitochondrial membrane, into or out of the mitochondrion.

Identifier: GO:1990543
Parent terms: is a S-adenosyl-L-methionine transmembrane transport
Aspect: biological process
Evidence codes: ISO sequence orthology; ISS sequence or structural similarity

Genes annotated directly (2):
- pet802 (S-adenosylmethionine transporter): involved in, ISO
- pet801 (mitochondrial carrier, S-adenosylmethionine): involved in, ISS
